Organism: Homo sapiens
Source: miEAA, miRTarBase mature

microRNAs (1):
hsa-miR-218-5p

microRNA set: RCHY1
